Gene list: JUND
Species: Homo sapiens
Database: Enrichr library Transcription Factor PPIs
Set type: proteins that physically interact with the named protein or belong to its complex

Genes (44):
- MAPK10 (mitogen-activated protein kinase 10)
- ABRAXAS2 (abraxas 2, BRISC complex subunit)
- MAPK3 (mitogen-activated protein kinase 3)
- BATF (basic leucine zipper ATF-like transcription factor)
- SUMO2 (small ubiquitin like modifier 2)
- ELAVL1 (ELAV like RNA binding protein 1)
- ESR1 (estrogen receptor 1)
- SMAD3 (SMAD family member 3)
- PRKCQ (protein kinase C theta)
- SLC25A12 (solute carrier family 25 member 12)
- MDM2 (MDM2 proto-oncogene)
- HINFP (histone H4 transcription factor)
- FOSL2 (FOS like 2, AP-1 transcription factor subunit)
- NFE2L2 (NFE2 like bZIP transcription factor 2)
- MAPK8 (mitogen-activated protein kinase 8)
- YY1 (YY1 transcription factor)
- GSK3B (glycogen synthase kinase 3 beta)
- JDP2 (Jun dimerization protein 2)
- CDK1 (cyclin dependent kinase 1)
- SIRT1 (sirtuin 1)
- ETS1 (ETS proto-oncogene 1, transcription factor)
- FOSL1 (FOS like 1, AP-1 transcription factor subunit)
- SEPTIN2 (septin 2)
- BRCA1 (BRCA1 DNA repair associated)
- BATF3 (basic leucine zipper ATF-like transcription factor 3)
- COP1 (COP1 E3 ubiquitin ligase)
- MAPK14 (mitogen-activated protein kinase 14)
- MAPK1 (mitogen-activated protein kinase 1)
- ATF3 (activating transcription factor 3)
- SMAD4 (SMAD family member 4)
- JUN (Jun proto-oncogene, AP-1 transcription factor subunit)
- MAPK9 (mitogen-activated protein kinase 9)
- NFE2L1 (NFE2 like bZIP transcription factor 1)
- FOSB (FosB proto-oncogene, AP-1 transcription factor subunit)
- MEN1 (menin 1)
- DDIT3 (DNA damage inducible transcript 3)
- UBC (ubiquitin C)
- TBP (TATA-box binding protein)
- HBZ (hemoglobin subunit zeta)
- COPS5 (COP9 signalosome subunit 5)
- HOXC6 (homeobox C6)
- ACTR3 (actin related protein 3)
- FOS (Fos proto-oncogene, AP-1 transcription factor subunit)
- EP300 (EP300 lysine acetyltransferase)
